gga-miR-1633
Gallus gallus, miRDB v6.0

Method: targets predicted by MirTarget, scored from 50 to 100; a score above 80 is most likely real

Predicted targets, score 80 to 90 (4):
KIAA0232, MTUS2, RRM1, TMEM45B

Predicted targets, score 90 to 100 (3):
DTNBP1, HMGN1, NKX2-4

Transcript models since retired from RefSeq, score 80 or more (1):
XM_015296781
